MTOR (mechanistic target of rapamycin kinase)
Homo sapiens, KEA3, PhosphoSitePlus 2021 library

Content: substrates from PhosphoSitePlus

Substrates (56):
RPS6KB1, BRD9, NRBF2, STX17, DAP, HSF1, APBA3, RPS6, UBR4, ULK1, WNK1, AMBRA1, MKNK2, WASHC2A, DEPTOR, MYC, TFEB, ZNRF2, UVRAG, BAG3, SLC7A11, MAF1, AKT1S1, EIF4EBP1, PATL1,
ELP1, PRKCE, GRB10, ESR1, LARP6, DUSP10, ELL, RPRD1B, SRRM1, MAPKAP1, AKT1, OXSR1, ANKRD17, PASK, IRS1, SOD1, SENP3, PIP4K2C, ZNF768, PKN2, ISCU, MYCN, AMOTL2, SGK1, RPTOR,
DNMT1, SRRM2, EEF2K, MTOR, RRAGC, LARP1
